# gangliosides

Organism: Homo sapiens
Source: Harmonizome dataset GeneRIF Biological Term Annotations
Set type: biological term
Association: gene-biological term associations from literature-supported statements describing functions of genes
Measurement: association by literature curation

Genes (15):
CAV1 DEFB1 EGFR HTR7 IAPP ITGB1 NEU2 NEU3 PROM1 ST3GAL5 ST6GALNAC6 ST8SIA5 SYT1 TLR4 TLR5
